TG(16:0/18:3(9Z,12Z,15Z)/18:4(6Z,9Z,12Z,15Z))
Homo sapiens, Harmonizome dataset HMDB Metabolites of Enzymes

Link: http://www.hmdb.ca/metabolites/HMDB44495
Set type: metabolite
Association: protein-metabolite associations by manual literature curation
Measurement: association by literature curation

Genes (34):
- APOA1 (apolipoprotein A1)
- APOA4 (apolipoprotein A4)
- APOA5 (apolipoprotein A5)
- APOB (apolipoprotein B)
- APOC3 (apolipoprotein C3)
- APOE (apolipoprotein E)
- CD36 (CD36 molecule (CD36 blood group))
- CEL (carboxyl ester lipase)
- CES1 (carboxylesterase 1)
- CETP (cholesteryl ester transfer protein)
- CPT1A (carnitine palmitoyltransferase 1A)
- CPT1B (carnitine palmitoyltransferase 1B)
- CPT2 (carnitine palmitoyltransferase 2)
- DGAT1 (diacylglycerol O-acyltransferase 1)
- DGAT2 (diacylglycerol O-acyltransferase 2)
- LIPA (lipase A, lysosomal acid type)
- LIPC (lipase C, hepatic type)
- LIPE (lipase E, hormone sensitive type)
- LIPF (lipase F, gastric type)
- LIPG (lipase G, endothelial type)
- LPL (lipoprotein lipase)
- MGLL (monoglyceride lipase)
- MOGAT1 (monoacylglycerol O-acyltransferase 1)
- MOGAT2 (monoacylglycerol O-acyltransferase 2)
- MOGAT3 (monoacylglycerol O-acyltransferase 3)
- MTTP (microsomal triglyceride transfer protein)
- P4HB (prolyl 4-hydroxylase subunit beta)
- PLB1 (phospholipase B1)
- PNLIP (pancreatic lipase)
- PNLIPRP1 (pancreatic lipase related protein 1)
- PNLIPRP2 (pancreatic lipase related protein 2 (gene/pseudogene))
- PNPLA3 (patatin like domain 3, 1-acylglycerol-3-phosphate O-acyltransferase)
- PNPLA4 (patatin like domain 4, phospholipase and triacylglycerol lipase)
- SLC27A1 (solute carrier family 27 member 1)
